Organism: Caenorhabditis elegans
Source: WormEnrichr library GO Biological Process AutoRIF Predicted zscore
Set type: genes predicted for the term from their co-expression with genes already linked to it

Genes (200):
ldb-1, ddr-2, gpb-2, pha-4, pptr-1, unc-115, sox-2, sfrp-1, cyp-23A1, let-19, ceh-30, rig-5, dsh-1, pbrm-1, daf-19, C17G1.5, F20C5.6, C44H9.7, Y105E8A.34, miz-1, ttyh-1, ZK484.3, igcm-4, lsm-3, spc-1,
F53B3.5, dmd-4, C08F1.11, ptp-3, his-24, cht-1, dgn-1, agr-1, dma-1, C05E11.3, ceh-22, mab-20, C11H1.7, swan-2, unc-3, unc-62, R02D5.1, set-19, igcm-3, lin-66, cwn-2, F14B4.1, T09B4.5, ncam-1, T10B5.4,
ceh-34, F09C8.2, unc-5, sorf-1, eyg-1, K04B12.2, hpk-1, dyf-7, lron-11, ces-1, F48E3.6, tctn-1, F19G12.11, chts-1, hlh-14, unc-24, selt-1.1, F59B2.8, dlg-1, F52G3.1, puf-9, inx-3, dmd-5, vab-3, rabr-1,
rga-2, flcn-1, marc-4, F53G2.1, egl-30, unc-84, tsp-17, Y110A2AL.4, epn-1, W03G11.4, nphp-1, lgl-1, F18A11.2, pxd-1, F26E4.7, C06B8.7, dip-2, mks-3, fox-1, ceh-36, sto-1, fbxb-114, hmg-1.2, syd-2, EGAP9.3,
afd-1, dpy-21, ceh-20, ceh-58, ZK512.1, dyf-1, fbxb-101, ifa-3, cutl-9, T26C12.3, lim-7, F33E2.5, cfz-2, C05C8.5, zfp-1, ceh-27, sax-3, zmp-5, nab-1, eya-1, K01A2.3, C56G2.4, F38B6.3, plr-1, hbl-1,
ncx-3, mps-2, ebax-1, ZK792.7, dpy-22, ced-11, kap-1, din-1, ugt-50, gogo-1, ten-1, gei-4, nra-3, scpl-3, C05D9.7, C16H3.3, mig-13, K09F5.6, bbs-9, ceh-6, F47G4.4, dpy-27, C06E1.1, lit-1, ast-1,
mig-2, mls-2, wdr-60, osm-12, cnt-2, C16D9.3, coh-1, ceh-31, grdn-1, syd-9, mbk-2, epc-1, tbx-2, sup-37, nlr-1, let-526, F13E9.11, atf-6, plx-2, W04A8.4, hil-3, chd-7, C52B9.8, cbp-1, spig-12,
set-20, EEED8.15, mig-10, fkb-7, bet-2, mnp-1, tol-1, Y71A12B.18, skr-21, arrd-4, ina-1, hmr-1, F46H5.4, lgc-47, C29A12.6, bath-38, spat-3, kal-1, F35D2.3, twf-2, fbxb-77, mec-8, faxc-1, hmp-1, inx-2

Gene set: cellular polysaccharide biosynthetic process (GO:0033692)
